SA node cell to atrial cardiac muscle cell communication
Bos taurus, Gene Ontology annotations

The process that mediates interactions between an SA node cardiomyocyte and its surroundings that contributes to the process of the SA node cardiomyocyte communicating with an atrial cardiomyocyte in cardiac conduction. Encompasses interactions such as signaling or attachment between one cell and another cell, between a cell and an extracellular matrix, or between a cell and any other aspect of its environment.

Identifier: GO:0086070
Synonyms: SA node cardiac muscle cell to atrial cardiac muscle cell communication; SA node cardiomyocyte to atrial cardiomyocyte communication; SAN cardiomyocyte to atrial cardiomyocyte communication; sinoatrial node cardiomyocyte to atrial cardiomyocyte communication
Parent terms: is a cell communication involved in cardiac conduction
Child terms with annotated genes: SA node cell to atrial cardiac muscle cell signaling (4)
Aspect: biological process
Evidence codes: IEA electronic annotation

Genes annotated directly (1):
- ANK2 (ankyrin 2): involved in, IEA

Further genes annotated to more specific terms (4):
HCN4, KCNA5, SCN3B, SCN5A
